DGIdb Drug Targets 2026
Organism: Homo sapiens
Source: Harmonizome
Sets of proteins targeted by drugs by data aggregation

## AZ11657312 (SALT FREE)
Genes: P2RX7

## AMMONIA SOLUTION, STRONG
Genes: THRB

## RIVANICLINE
Genes: CHRNA4

## COMPOUND 41 [PMID: 25000588]
Genes: PRKCQ

## CTP-37-DT VACCINE
Genes: LHCGR

## PP-242
Genes: PASK, PTEN, PIK3CA, MTOR

## [125I]TYR10NPS (HUMAN)
Genes: NPSR1

## BROMO-DEAZA-SAH
Genes: DOT1L, DNMT1

## [3H]PIRENZEPINE
Genes: CHRM1

## OMAPATRILAT
Genes: SLC2A4

## D-LEUCINE
The D-enantiomer of leucine. (Chemical Entities of Biological Interest Ontology, CHEBI_28225)
Genes: RGS4

## 12-EPI LTB4
Genes: LTB4R2

## CDP-850
Genes: SELE

## S-3304
Genes: MMP9, MMP2

## SAXAGLIPTIN ANHYDROUS
Genes: PRKD1, DPP4, GLP1R

## [PHE3,LEU13]MOTILIN (HUMAN)
Genes: MLNR

## JNK-IN-8
Genes: MAPK9, MAPK10, MAPK8

## GSK-264220A
Genes: LIPG

## PFIZER COMPOUND 67 [PMID:18445527]
Genes: P2RY1

## MILADEMETAN
Genes: MDM2

## CERULETIDE DIETHYLAMINE
Genes: CCKAR

## NAFARELIN ACETATE
Genes: GNRHR

## RASAGILINE MESYLATE
Genes: MAOB

## ALDESLEUKIN
Genes: IL2RG, IL2RB, CD40, EPCAM, IL2RA, IL2

## GEMIFLOXACIN MESYLATE
Genes: CCL18

## AV-203
Genes: ERBB3

## NANOLUC-INSL3
Genes: RXFP2

## VOLINANSERIN
Genes: HTR2A, HTR2C, HTR2B, KCNH2

## AZOXIMER BROMIDE
Genes: MARCHF8

## CYTOKINE DOMAIN OF TYROSYL TRNA SYNTHETASE
Genes: CXCR1

